Organism: Candida dubliniensis CD36
Source: Gene Ontology annotations
Aspect: biological process
Evidence codes: IEA electronic annotation

Genes annotated directly (2):
- CD36_16740 (uncharacterized protein): acts upstream of or within, IEA
- CD36_40950: acts upstream of or within, IEA

GO term: triglyceride mobilization
The release of triglycerides, any triester of glycerol, from storage within cells or tissues, making them available for metabolism.
Identifier: GO:0006642
Synonyms: triacylglycerol mobilization
Parent terms: is a triglyceride metabolic process
